autosomal dominant Charcot-Marie-Tooth disease type 2M
Homo sapiens, GenCC gene-disease validity submissions

Identifier: MONDO:0016431

Genes (1):
- DNM2 (dynamin 2): supportive (autosomal dominant, Orphanet) PMID:17636067 PMID:18394888
